endoplasmic reticulum membrane fusion
Schizosaccharomyces pombe, Gene Ontology annotations

The joining of 2 or more lipid bilayer membranes that surround the endoplasmic reticulum.

Identifier: GO:0016320
Synonyms: ER membrane fusion
Parent terms: is a endoplasmic reticulum organization; is a endoplasmic reticulum membrane organization; is a organelle membrane fusion
Aspect: biological process
Evidence codes: IBA biological aspect of ancestor

Genes annotated directly (1):
- sey1 (GTP-binding protein Sey1): involved in, IBA
